Organism: Homo sapiens
Source: ChEA3 tissue library, lung
Content: genes co-expressed with the factor in samples of this tissue

Co-expressed genes (300):
ATP10D, SPIN1, RTL6, ZNF134, ZNF525, NUP133, ZNF833P, CTD-2331H12.8, ZBTB33, RANBP6, ALKBH8, ZKSCAN8P1, ZNF436, ZNF560, ZNF776, CUL5, TSPYL4, WDR82, ZNF354C, ZFTA, RPL5, CSTF2T, ZNF510, ZFP90, PPP4R2,
MED23, ZBTB6, EIF2B5, SPIN4, UHMK1, ZNF845, ZSWIM3, RACK1, FOXD4L3, NOTCH2, DHX9, MTA2, G3BP1, POLR2B, UBE4A, TOMM70, CSDE1, RYK, DCTN5, RBM15B, ZNF418, RP11-598P20.3, ANKRD18EP, LRRC40, RP11-478C6.6,
NUP50, ELP1, PRMT6, C6orf89, GABPA, ZNF841, ZZZ3, UBE3A, MSANTD4, SLC30A9, DESI2, NAA30, ZKSCAN8, EIF3D, ZDHHC20, ZNF197, UBA6, GPRASP2, ZNF137P, MIB1, RAD17, KDM4A, USP19, ZNF827, CDK6,
ZNF417, SMARCA5, OBI1, NUDT21, ZNF468, OXCT1, CTD-2331H12.5, IP6K1, ZNF670, CHD8, SERBP1, RLIM, FBXO32, LMBRD2, WDCP, MEX3C, ZBTB39, API5, RBFOX2, RBM12, ZFP28, MTX3, ARK2N, NFYA, NUP153,
ZNF627, QRICH1, NRAS, MAP3K7, EIF4H, GOPC, ZNF614, BAG5, CMTR1, TCF3, DCAF1, XRCC6, ZW10, MAGEF1, ETNK2, MIER3, ZNF606, ZNF730, DDX39B, BCLAF1, ZNF28, ARHGAP20, RP11-677M14.6, RFC1, RP11-381E24.1,
ATP13A3, FBXO28, HNRNPK, NCOA5, SAP30L, ZNF887P, ADO, CMTR2, ZNF443, XPO4, LTN1, COPB1, CTD-3148I10.9, ZNF883, BNIP3P24, ZNF92, ACTR8, STK35, ZNF625-ZNF20, TNK1, HNRNPA1, EEF1G, ZNF317, SAMTOR, SCRN1,
SF3B1, SMG8, DCAF7, NCBP2, FAM168A, H3P38, PRDM10, MGAT2, ZNF286A, SET, ZNF702P, ZNF184, RP1-6P5.2, DNAJA1P5, TOPBP1, SYNCRIP, CASP3P1, RBAK, TXNP3, ENPP7P3, EIF4B, CT45A8, FUBP1, KDM1A, RP11-259P15.1,
RCN1P2, PDP1, AC111155.1, FOXD4L4, ZKSCAN4, POT1, RPS20P4, RIMBP3C, MACO1, XRCC5, TCFL5, EIF3L, TOMM20, RBM27, NONO, NFRKB, CILK1, SETP2, ELOA, CUL4B, ZNF132, USP1, PTDSS1, CAPRIN1, FAM168B,
AVP, FBXW11, ZNF550, GTF3C4, ATP11C, U2SURP, ZNF727, ZNF420, CT45A9, TARDBP, RPL7A, RPS8, RPL6, RRN3, RPL23AP23, CASP8AP2, NCBP1, HNRNPF, ATXN7L3B, RPL23AP64, TAF7, GRPEL2, CTD-2561J22.2, ZNF285BP, FMO4,
YWHAQ, PTPRK, PGM2, TOP2B, EIF4A1, CAMSAP2, NUP205, ULBP3, ZSCAN23, RP1-152L7.5, NUP54, PLRG1, PARP1, PCDHGB7, LDB1, VANGL1, PCDHB12, MMUT, RP11-44N21.2, RGP1, CPNE3, PRDM4, UBXN7, RP11-27I1.4, BNIP3P9,
CHD4, NBPF8, NAA50, LLGL1, PCDHGA9, RPL3, SPECC1L, DHX15, ZFP62, RABEP1, IMPDH2, PDIK1L, MCTS2, NF2, ARHGAP19, DDI2, YES1, RPS3A, PSMD2, ZNF415, ZBTB9, ZFP69, SMARCAD1, TJP2, ZNF732,
ADNP2, ESYT1, HNRNPA1L2, LSG1, TDP1, RNF40, YAP1, CCT6A, DLG3, FIGNL1, RP11-488L18.6, PLCG1, PTPRG, BBS10, TMEM184C, PRKCI, KPNA6, POGLUT3, TRIM39, EEF2, ZNF699, GMEB2, AC011290.5, TRERF1, RC3H2

Transcription factor: ZNF304 (zinc finger protein 304)
